# PMC8791942-41398 2021 1766 MOESM7 ESM.xlsx-LPS DEGs Heatmap-GeneID IRF6

Organism: Homo sapiens
Source: Enrichr library Rummagene transcription factors
Set type: gene sets mined from supplementary tables of open-access papers
Resource: https://rummagene.com/

Genes (561):
AARS1, ABAT, ABCB5, ABCD3, ABTB3, ACOT1, ACOT2, ACTR1B, ADAMTSL4, ADPRHL1, AGO2, ALDH16A1, ALG14, ALKBH2, AMDHD1, ANKRD12, ANKRD9, ANP32A, ANP32CP, ANTKMT, ANXA4, APOBEC3B, APOBEC3D, APOBEC3F, APOBEC3G,
APOBEC3H, ARHGAP20, ARHGEF12, ARL5A, ARPC5L, ARRDC3, ATG4D, ATOH8, ATP10A, ATP2C1, ATP5F1D, ATP5MC2, ATP5MC3, ATP6V0D2, ATP8B4, ATR, B4GALT6, BAG3, BAHCC1, BCL2L2, BCR, BLVRA, BORCS5, BRAT1, BRF2,
BRICD5, C1QA, C1RL, C5, CA11, CA5B, CARD6, CASP7, CASZ1, CBX7, CCDC32, CCL1, CD109, CD226, CD244, CD81, CDC6, CDK7, CDKN1C, CDKN2A, CDKN2B, CDR2, CENPS, CENPS-CORT, CEP170B,
CEP19, CEP295, CFAP36, CFAP44, CFL2, CFP, CHEK1, CHID1, CHSY1, CIP2A, CLDN7, CLEC2D, CLEC4D, CLEC4E, CLEC5A, CLNS1A, CLPB, CLYBL, CMTM8, COL18A1, COLGALT2, CRAMP1, CREG1, CROCC, CRY1,
CRYBG1, CSRNP2, CTTN, CTU2, CXCR5, CYP2S1, DCBLD2, DCLRE1B, DCPS, DCTN4, DDA1, DDHD1, DDIT4L, DDX10, DDX19A, DDX51, DDX54, DDX55, DGCR6, DGCR6L, DHRS4, DHRS4L1, DHRS4L2, DMAC1, DNAJB5,
DNAJC4, DNM2, DNMT3A, DOK1, DPAGT1, DPH5, DPP4, DRC4, DYNLRB1, DYNLT2B, DYRK1B, EEA1, EFCAB7, EIF2D, EIF3E, ENTPD1, ENTPD4, EPHX1, ERLEC1, ERMP1, ERO1B, EVI2A, EXD2, EXOSC7, FAABTP,
FANCI, FARS2, FAS, FBXL17, FBXO44, FBXW8, FDXR, FECH, FGFRL1, FHDC1, FIGNL2, FKBP14, FKBP5, FMO5, FNBP1L, FOS, FOSL1, FRMD4A, FUCA2, GANC, GATA2, GDPGP1, GGACT, GIMAP4, GLCCI1,
GNG12, GOLGA2, GOT2, GPR155, GPR27, GPR65, GZMB, GZMH, H2BC11, H4C1, H4C11, H4C12, H4C13, H4C14, H4C15, H4C16, H4C2, H4C3, H4C4, H4C5, H4C6, H4C8, H4C9, HAGHL, HAPSTR1,
HAUS7, HCFC1R1, HDGF, HEXB, HLA-DRB1, HLA-DRB3, HLA-DRB4, HLA-DRB5, HLTF, HMBS, HMGN5, HMOX2, HSD17B10, HTRA4, HYCC1, HYLS1, ICA1, ICAM5, IDUA, IFI30, IFI44L, IFNGR1, IFT57, IGSF3, IMP4,
IMPDH1, IPPK, IRF2, IRF2BP2, ITGAV, ITPKC, KATNAL1, KBTBD2, KBTBD7, KLC2, KLRB1, KRI1, L1TD1, LAT, LDHB, LDLRAD3, LILRA1, LILRA2, LILRA3, LILRA4, LILRA6, LILRB1, LILRB2, LILRB5, LIN7B,
LMTK1, LRFN4, LRMDA, LRTOMT, LSM10, LSM4, LTBP3, LTV1, MAGED2, MAGEH1, MAN2B1, MAP3K1, MAPK6, MARCHF9, MATK, MCCC1, MCEE, MERTK, METTL17, METTL6, MGMT, MLYCD, MOK, MPZL3, MRPL11,
MRPL15, MRPL40, MRPS12, MRPS26, MRPS28, MRPS34, MRPS6, MT1X, MT2A, MTO1, MTR, MYBBP1A, MYLK4, MYO6, MYO7A, NAGA, NAGPA, NAPEPLD, NAT10, NCAPD3, NCF1, NCF1B, NCF1C, NCK2, NCKAP1,
NCOA7, NDUFS7, NDUFV2, NF2, NFATC3, NFE2L3, NFKB1, NFKBIB, NIFK, NIPSNAP3A, NIPSNAP3B, NLRX1, NOB1, NOL8, NOP16, NOP9, NPHP4, NPRL2, NRP1, NTSR1, NUDT13, NUFIP1, NUP35, NUP85, OLR1,
OPRL1, OSER1, OXSR1, P4HA2, PACC1, PALB2, PARP12, PARP2, PDE4DIP, PDP1, PEA15, PELI3, PEMT, PEPD, PFAS, PFKFB4, PGD, PHB1, PHC1, PHETA1, PHF13, PHYH, PIGL, PIGW, PLAU,
PLEKHA5, PLEKHA7, PMVK, POLR1A, POLR3GL, POLR3H, PPA1, PPOX, PPP1CC, PRDM11, PRELID3B, PRKAR1B, PROB1, PRRG4, PRSS36, PRXL2A, PSD3, PSMA1, PSMA3, PSMB4, PSMD12, PTDSS1, PTGES2, PURB, PUS10,
PUS7, PXYLP1, QDPR, QSOX1, RAB24, RAB27A, RAB37, RAB38, RAB3D, RAB3IP, RAB40A, RAB40AL, RAB40B, RAD50, RAP1GAP2, RARG, RASGEF1B, RASGRP4, RASSF2, RASSF7, RGCC, RGL1, RIOK1, RIOK2, RIOX2,
RMDN2, RPF2, RPL15, RPL26, RPL26L1, RPL36A, RPL4, RPLP0, RPLP0P6, RPP40, RPS2, RPS24, RRP15, RRP9, RTN4R, RTP4, RUSF1, RWDD2B, S1PR4, SAC3D1, SASH1, SAXO6, SCFD2, SDAD1, SEC31B,
SEPTIN8, SERPINE2, SFT2D2, SFT2D3, SH3BGRL, SHOX2, SIL1, SIMC1, SKIC8, SLC25A28, SLC33A2, SLC37A3, SLC40A1, SLC45A4, SLC49A3, SLC4A2, SLC4A8, SLCO4C1, SLFN12, SLFN12L, SLFN5, SLITRK4, SMG9, SMS, SNAPC2,
SNAPC5, SNX16, SNX21, SPA17, SPPL2A, SRD5A1, SRFBP1, SRM, STIM2, STK32C, STX8, STXBP5, SUMF2, SYNPO2, SYP, TAB3, TARBP2, TBC1D10C, TBC1D31, TBC1D5, TBX19, TCTN2, TDRD9, TEC, THADA,
THBS1, THOC3, THUMPD2, TICAM1, TIGD3, TIMP1, TMCC2, TMED5, TMEM116, TMEM120B, TMEM129, TMEM234, TMEM237, TMEM243, TMEM45B, TMEM53, TMSB4X, TMTC4, TMX4, TNF, TNFRSF10A, TNFRSF10B, TNFRSF10C, TNFRSF10D, TNFSF15,
TNFSF4, TNFSF8, TOMT, TOX2, TP53I11, TPD52, TPK1, TSPO, TSPYL2, TST, TTC13, TTC19, TTC23, TTC28, TUBGCP5, TULP3, TVP23A, TWF1, TWNK, TXNDC9, UBE2J1, UCK2, UQCC5, UROS, USF2,
USP27X, USP54, VAMP2, VCAN, VNN1, VPS45, WASF1, WDR36, WDR75, WDR77, XYLT1, ZBTB11, ZBTB14, ZDHHC21, ZFP36, ZFP64, ZFTA, ZHX3, ZMAT3, ZMYM3, ZMYND19, ZNF267, ZNF280D, ZNF367, ZNF420,
ZNF467, ZNF582, ZNF618, ZNF786, ZNF836, ZNF841, ZNG1A, ZNG1B, ZNG1C, ZNG1E, ZNG1F

Study: PMC8791942
